# Phosphatases (PHOSASE)

Organism: Drosophila melanogaster
Source: FlyBase gene groups

Carbohydrate phosphatases (CARBP) (5):
- Pfrx (6-phosphofructo-2-kinase)
- Tps1 (Trehalose-6-phosphate synthase 1)
- CG5171 (uncharacterized protein)
- fbp (fructose-1,6-bisphosphatase)
- G6P (Glucose-6-Phosphatase)

Nucleotidases (NTASE) (9):
CG11883, CG15743, CG7789, cN-IIIB, Nt5a, Nt5b, Nt5c, NT5E-2, veil

Phosphatidylinositol phosphate and inositol phosphate phosphatases (PI-IPP) (26):
- CG17027 (uncharacterized protein)
- CG3632 (uncharacterized protein)
- CG42271 (uncharacterized protein)
- CG17028 (uncharacterized protein)
- Mtmr6 (Myotubularin related protein 6)
- PTPMT1 (Protein tyrosine phosphatase, mitochondrial 1)
- Ipp (Inositol polyphosphate 1-phosphatase)
- EDTP (Egg-derived tyrosine phosphatase)
- Mipp1 (Multiple inositol polyphosphate phosphatase 1)
- Mipp2 (Multiple inositol polyphosphate phosphatase 2)
- CG6707 (uncharacterized protein)
- CG9389 (uncharacterized protein)
- FIG4 (FIG4 phosphoinositide 5-phosphatase)
- CG9391 (uncharacterized protein)
- INPP5E (Inositol polyphosphate 5-phosphatase E)
- CG17029 (uncharacterized protein)
- mtm (myotubularin)
- CG17026 (uncharacterized protein)
- CG6805 (uncharacterized protein)
- CG9784 (uncharacterized protein)
- sp3 (spermathreecae)
- 5PtaseI (Inositol polyphosphate-5-phosphatase type I)
- Sac1 (Sac1 phosphatase)
- Pten (Phosphatase and tensin homolog)
- Synj (Synaptojanin)
- Ocrl (Oculocerebrorenal syndrome of Lowe)

Acid phosphatases (ACP) (11):
CG9449, primo-1, Acph-1, primo-2, Epp, Mipp2, CG9451, CG9452, CG6656, Mipp1, CG1637

Alkaline phosphatases (ALP) (13):
Alp1, Alp10, Alp11, Alp12, Alp13, Alp2, Alp4, Alp5, Alp6, Alp7, Alp8, Alp9, phu

Unclassified phosphatases (PHOS-U) (9):
- CG11050 (uncharacterized protein)
- CG4161 (uncharacterized protein)
- CG5828 (uncharacterized protein)
- CG2921 (uncharacterized protein)
- CG11474 (uncharacterized protein)
- angel (angel)
- CG15385 (uncharacterized protein)
- CG11475 (uncharacterized protein)
- cu (curled)

Pseudouridine 5'-phosphatases (PUDP) (5):
CG31924, CG5556, CG5561, CG5565, Gs1l

Lipid phosphate phosphatases (LPP) (10):
CG11425 CG11426 CG11437 CG11438 CG12746 CG31717 laza Lpin wun wun2

Had family non-protein phosphatases (HAD-NPP) (21):
aay CG10352 CG11291 CG12237 CG14212 CG15739 CG15771 CG17294 CG2680 CG32487 CG32488 CG5171 CG5567 CG5577 cN-IIIB Enoph Nt5a Nt5b Nt5c PNKP Tps1

Protein phosphatases (PPASE) (87):
alph Argp CanA-14F CanA1 Cdc14 CG10089 CG10376 CG10417 CG11597 CG12078 CG12091 CG13197 CG14297 CG15035 CG15528 CG17598 CG17746 CG18662 CG34183 CG3632 CG42327 CG7115 CG7378 CG8584 csw
Dd EDTP eya Fcp1 fig flw hzg janA janB Lar Mkp MKP-4 Mkp3 Mppe mtm Mtmr6 mts Nil ocn Pdp Pgam5 Pgam5-2 Phlpp Pp1-13C Pp1-87B
Pp1-Y1 Pp1-Y2 Pp1alpha-96A Pp2B-14D Pp2C1 Pp4-19C PpD3 PpD5 PpD6 Ppm1 PpN58A PpV PpY-55A primo-1 primo-2 PRL-1 Pten PTP-ER Ptp10D Ptp4E Ptp52F Ptp61F Ptp69D Ptp99A Ptpmeg
Ptpmeg2 PTPMT1 puc rdgC ssh Ssu72 stg ttm2 ttm3 ttm50 twe Ublcp1

Identifier: FBgg0000268
Parent terms: subgroup of Ester bond hydrolases (EBH)
Child terms with annotated genes: Carbohydrate phosphatases (CARBP) (5); Nucleotidases (NTASE) (9); Phosphatidylinositol phosphate and inositol phosphate phosphatases (PI-IPP) (26); Acid phosphatases (ACP) (11); Alkaline phosphatases (ALP) (13); Unclassified phosphatases (PHOS-U) (9); Pseudouridine 5'-phosphatases (PUDP) (5); Lipid phosphate phosphatases (LPP) (10); Had family non-protein phosphatases (HAD-NPP) (21); Protein phosphatases (PPASE) (87)
